Organism: Homo sapiens
Source: Enrichr library GO Biological Process 2026
Set type: genes annotated to a Gene Ontology biological process
Resource: http://www.geneontology.org/

Genes (10):
- ACAA2 (acetyl-CoA acyltransferase 2)
- ARHGAP11B (Rho GTPase activating protein 11B)
- BAK1 (BCL2 antagonist/killer 1)
- BCL2L1 (BCL2 like 1)
- FZD9 (frizzled class receptor 9)
- HSPA1A (heat shock protein family A (Hsp70) member 1A)
- MPV17L (MPV17 mitochondrial inner membrane protein like)
- SLC25A5 (solute carrier family 25 member 5)
- SLC35F6 (solute carrier family 35 member F6)
- TMEM14A (transmembrane protein 14A)

Gene set: Negative Regulation of Mitochondrial Membrane Permeability (GO:0035795)
